Organism: Homo sapiens
Source: DSigDB
Evidence: text mining of abstracts

Genes named with it (24):
- MMP9 (matrix metallopeptidase 9): PMID 23438126, 23089470, 24886962, 21725843, 23500198
- OPTN (optineurin): PMID 20675913, 20675913, 20613939, 20613939, 23112542
- VCAM1 (vascular cell adhesion molecule 1): PMID 20559042, 22463742, 22463742, 24375159, 24375159
- ACE (angiotensin I converting enzyme): PMID 20309434, 24551437, 22412221, 20458827, 23075871
- TRAPPC9 (trafficking protein particle complex subunit 9): PMID 22428934, 24471751, 24434385, 22012828, 20675917, 21782153
- VEGFA (vascular endothelial growth factor A): PMID 19147132, 21563650, 22675964, 23295601, 22322387, 22707888
- IL10 (interleukin 10): PMID 24797690, 23458290, 22760835, 20573453, 23911669, 23112542
- CASP3 (caspase 3): PMID 23946597, 23993832, 23614640, 24523936, 20804743, 22312258
- CDT1 (chromatin licensing and DNA replication factor 1): PMID 20201780, 22312258, 22312258, 22312258, 22312258
- DIANPH: PMID 19921414, 24551437, 23169362, 21144773, 22578309, 22578309
- SERPINB2 (serpin family B member 2): PMID 22345157, 22345157, 23021793, 24102514, 22058027
- F3 (coagulation factor III, tissue factor): PMID 23897184, 23644607, 20470305, 25044383, 20831528, 23894340
- ALB (albumin): PMID 22241639, 22672643, 22486134, 22343347, 25044383, 23635662
- DDR2 (discoidin domain receptor tyrosine kinase 2): PMID 21324497, 22214714, 21247431, 21975745, 20309434, 24444783
- SLC7A1 (solute carrier family 7 member 1): PMID 20194575, 22044196, 23592546, 20599924, 22322387
- MPO (myeloperoxidase): PMID 23370931, 22042105, 23458290, 22760835, 20739032, 24598936
- ICAM1 (intercellular adhesion molecule 1): PMID 22000995, 19294507, 19294507, 20569121, 20569121, 22958438
- MMP2 (matrix metallopeptidase 2): PMID 23438126, 23089470, 21725843, 21762692, 22312258
- GPX1 (glutathione peroxidase 1): PMID 21104934, 20194575, 22327488, 22044196, 22013722, 23592546
- IL6 (interleukin 6): PMID 20191310, 20370329, 21477300, 23023149, 21968012, 21968012
- INS (insulin): PMID 23075296, 24192345, 24192345, 21800096, 21549113, 19688225
- IFNG (interferon gamma): PMID 24434385, 20406639, 19997047, 22162702, 20799759
- HBB (hemoglobin subunit beta): PMID 24434385, 23896772, 22486134, 25044383, 24991532, 20089363
- BCL2 (BCL2 apoptosis regulator): PMID 24250658, 24734070, 24250655, 22074157, 24523936

Compound: pentoxifylline
